GO term: dolichyl pyrophosphate Glc1Man9GlcNAc2 alpha-1,3-glucosyltransferase activity
Species: Drosophila melanogaster
Database: Gene Ontology annotations
Description: Catalysis of the addition of the second glucose residue to the lipid-linked oligosaccharide precursor for N-linked glycosylation; the transfer of glucose from dolichyl phosphate glucose (Dol-P-Glc) on to the lipid-linked oligosaccharide Glc(1)Man(9)GlcNAc(2)-PP-Dol.
Identifier: GO:0042283
Synonyms: dolichyl-P-Glc:Glc1Man9GlcNAc2-PP-dolichyl glucosyltransferase activity
Parent terms: is a dolichyl-phosphate-glucose-glycolipid alpha-glucosyltransferase activity
Aspect: molecular function
Evidence codes: IBA biological aspect of ancestor; IEA electronic annotation; ISS sequence or structural similarity

Genes annotated directly (1):
- xit (xiantuan): enables, IEA; ISS; IBA; ISS PMID:24681004
